Organism: Bos taurus
Source: Gene Ontology annotations
Aspect: biological process
Evidence codes: IEA electronic annotation; ISS sequence or structural similarity

Genes annotated directly (1):
- OSR1 (odd-skipped related transcription factor 1): involved in, ISS; IEA

Further genes annotated to more specific terms (5):
PDGFRB, GPC3, BMP7, SHH, EGR1

GO term: cell proliferation involved in kidney development
The multiplication or reproduction of cells, resulting in the expansion of the population in the kidney.
Identifier: GO:0072111
Parent terms: is a cell population proliferation; part of kidney development
Child terms with annotated genes: glomerular mesangial cell proliferation (2); kidney mesenchymal cell proliferation (2); mesenchymal cell proliferation involved in ureteric bud development (1); cell proliferation involved in metanephros development (4)
